Organism: Homo sapiens
Source: Harmonizome dataset DISEASES Text-mining Gene-Disease Association Evidence Scores
Set type: disease
Association: gene-disease associations from automated text-mining of biomedical literature
Measurement: association by text-mining

Genes (78):
- NDUFA1 (NADH:ubiquinone oxidoreductase subunit A1)
- OPA3 (outer mitochondrial membrane lipid metabolism regulator OPA3)
- NPTX2 (neuronal pentraxin 2)
- MRPL47 (mitochondrial ribosomal protein L47)
- GNB1 (G protein subunit beta 1)
- TMEM126A (transmembrane protein 126A)
- OPA1 (OPA1 mitochondrial dynamin like GTPase)
- RHBDL1 (rhomboid like 1)
- OPN4 (opsin 4)
- PARL (presenilin associated rhomboid like)
- TST (thiosulfate sulfurtransferase)
- SLC7A14 (solute carrier family 7 member 14)
- CRYZ (crystallin zeta)
- TFAM (transcription factor A, mitochondrial)
- PRKY (protein kinase Y-linked (pseudogene))
- NPS (neuropeptide S)
- NDC1 (NDC1 transmembrane nucleoporin)
- PRKX (protein kinase cAMP-dependent X-linked catalytic subunit)
- MYOC (myocilin)
- OPTN (optineurin)
- COX8A (cytochrome c oxidase subunit 8A)
- EPHX1 (epoxide hydrolase 1)
- ABCA4 (ATP binding cassette subfamily A member 4)
- COX10 (cytochrome c oxidase assembly factor heme A:farnesyltransferase COX10)
- GCAT (glycine C-acetyltransferase)
- TIMM8A (translocase of inner mitochondrial membrane 8A)
- MCCC1 (methylcrotonyl-CoA carboxylase subunit 1)
- MT-ATP8 (mitochondrially encoded ATP synthase 8)
- SLC1A3 (solute carrier family 1 member 3)
- SLC12A6 (solute carrier family 12 member 6)
- MFN2 (mitofusin 2)
- KLHL17 (kelch like family member 17)
- NDUFA5 (NADH:ubiquinone oxidoreductase subunit A5)
- CS (citrate synthase)
- SPRED1 (sprouty related EVH1 domain containing 1)
- HSD17B4 (hydroxysteroid 17-beta dehydrogenase 4)
- SOD2 (superoxide dismutase 2)
- WFS1 (wolframin ER transmembrane glycoprotein)
- PRPH2 (peripherin 2)
- DLD (dihydrolipoamide dehydrogenase)
- WDR36 (WD repeat domain 36)
- CRYBB2 (crystallin beta B2)
- HVCN1 (hydrogen voltage gated channel 1)
- GCNT2 (glucosaminyl (N-acetyl) transferase 2 (I blood group))
- MFN1 (mitofusin 1)
- AQP4 (aquaporin 4)
- ENDOG (endonuclease G)
- ADH4 (alcohol dehydrogenase 4 (class II), pi polypeptide)
- KLK8 (kallikrein related peptidase 8)
- SPSB1 (splA/ryanodine receptor domain and SOCS box containing 1)
- AIFM1 (apoptosis inducing factor mitochondria associated 1)
- PAX6 (paired box 6)
- IMMT (inner membrane mitochondrial protein)
- MTR (5-methyltetrahydrofolate-homocysteine methyltransferase)
- FXN (frataxin)
- SRMS (src-related kinase lacking C-terminal regulatory tyrosine and N-terminal myristylation sites)
- CHM (CHM Rab escort protein)
- MTRR (5-methyltetrahydrofolate-homocysteine methyltransferase reductase)
- CRYAA (crystallin alpha A)
- NDUFB11 (NADH:ubiquinone oxidoreductase subunit B11)
- NDP (norrin cystine knot growth factor NDP)
- ASS1 (argininosuccinate synthase 1)
- OGDH (oxoglutarate dehydrogenase)
- PHB1 (prohibitin 1)
- USH2A (usherin)
- ADH1B (alcohol dehydrogenase 1B (class I), beta polypeptide)
- GSTT4 (glutathione S-transferase theta 4)
- GSTT1 (glutathione S-transferase theta 1)
- MYO7A (myosin VIIA)
- PC (pyruvate carboxylase)
- PML (PML nuclear body scaffold)
- GSR (glutathione-disulfide reductase)
- RPGR (retinitis pigmentosa GTPase regulator)
- EIF2S1 (eukaryotic translation initiation factor 2 subunit alpha)
- TOP3A (DNA topoisomerase III alpha)
- UCN (urocortin)
- ACO2 (aconitase 2)
- SPG7 (SPG7 matrix AAA peptidase subunit, paraplegin)

Gene set: leber hereditary optic neuropathy
OMIM mapping confirmed by DO. [SN]. (Human Disease Ontology, DOID_705)
